Organism: Homo sapiens
Source: Enrichr library Orphanet Augmented 2021
Set type: genes associated with a disease
Resource: http://www.orphadata.org/

Genes (102):
- IMP4 (IMP U3 small nucleolar ribonucleoprotein 4)
- TSFM (Ts translation elongation factor, mitochondrial)
- MRPL52 (mitochondrial ribosomal protein L52)
- PSMG4 (proteasome assembly chaperone 4)
- ATP5MC3 (ATP synthase membrane subunit c locus 3)
- TIMM50 (translocase of inner mitochondrial membrane 50)
- POLR3K (RNA polymerase III subunit K)
- GINS3 (GINS complex subunit 3)
- NFS1 (NFS1 cysteine desulfurase)
- PSMB2 (proteasome 20S subunit beta 2)
- TIMM21 (translocase of inner mitochondrial membrane 21)
- MRPL46 (mitochondrial ribosomal protein L46)
- RPP30 (ribonuclease P/MRP subunit p30)
- EMC4 (ER membrane protein complex subunit 4)
- RABEPK (Rab9 effector protein with kelch motifs)
- MMACHC (metabolism of cobalamin associated C)
- BOLA3 (bolA family member 3)
- CSTF1 (cleavage stimulation factor subunit 1)
- POLR2F (RNA polymerase II, I and III subunit F)
- SNF8 (SNF8 subunit of ESCRT-II)
- MRPL30 (mitochondrial ribosomal protein L30)
- MRPS16 (mitochondrial ribosomal protein S16)
- MRPS18B (mitochondrial ribosomal protein S18B)
- MPLKIP (M-phase specific PLK1 interacting protein)
- NUDCD2 (NudC domain containing 2)
- UQCC3 (ubiquinol-cytochrome c reductase complex assembly factor 3)
- SSBP1 (single stranded DNA binding protein 1)
- MISO1 (mitochondrial inner membrane subdomain organizer 1)
- RAN (RAN, member RAS oncogene family)
- XTBD1 (XRN2 binding domain containing 1)
- EMG1 (EMG1 N1-specific pseudouridine methyltransferase)
- NABP2 (nucleic acid binding protein 2)
- ZNF576 (zinc finger protein 576)
- POLR1C (RNA polymerase I and III subunit C)
- CINP (cyclin dependent kinase 2 interacting protein)
- PSMG3 (proteasome assembly chaperone 3)
- TIMM17A (translocase of inner mitochondrial membrane 17A)
- METTL2A (methyltransferase 2A, tRNA N3-cytidine)
- SUPV3L1 (Suv3 like RNA helicase)
- NDUFA7 (NADH:ubiquinone oxidoreductase subunit A7)
- PSMD9 (proteasome 26S subunit, non-ATPase 9)
- LSM5 (LSM5 homolog, U6 small nuclear RNA and mRNA degradation associated)
- GEMIN6 (gem nuclear organelle associated protein 6)
- MRPS28 (mitochondrial ribosomal protein S28)
- FMC1 (formation of mitochondrial complex V assembly factor 1)
- UQCC2 (ubiquinol-cytochrome c reductase complex assembly factor 2)
- DAP3 (death associated protein 3)
- MRPS27 (mitochondrial ribosomal protein S27)
- MRPS33 (mitochondrial ribosomal protein S33)
- NDUFA9 (NADH:ubiquinone oxidoreductase subunit A9)
- EEF1E1 (eukaryotic translation elongation factor 1 epsilon 1)
- TRUB2 (TruB pseudouridine synthase family member 2)
- RPUSD4 (RNA pseudouridine synthase D4)
- AARSD1 (alanyl-tRNA synthetase domain containing 1)
- EXOSC2 (exosome component 2)
- EBNA1BP2 (EBNA1 binding protein 2)
- MRPL48 (mitochondrial ribosomal protein L48)
- ATP5MJ (ATP synthase membrane subunit j)
- HARS1 (histidyl-tRNA synthetase 1)
- C16orf95 (chromosome 16 open reading frame 95)
- METTL2B (methyltransferase 2B, tRNA N3-cytidine)
- ELP6 (elongator acetyltransferase complex subunit 6)
- UTP11 (UTP11 small subunit processome component)
- MRPS7 (mitochondrial ribosomal protein S7)
- MRPS12 (mitochondrial ribosomal protein S12)
- MRPS15 (mitochondrial ribosomal protein S15)
- LYRM4 (LYR motif containing 4)
- MRTO4 (MRT4 homolog, ribosome maturation factor)
- EXOSC7 (exosome component 7)
- MRPL57 (mitochondrial ribosomal protein L57)
- TMEM14B (transmembrane protein 14B)
- MRPL20 (mitochondrial ribosomal protein L20)
- MRPS5 (mitochondrial ribosomal protein S5)
- ADSL (adenylosuccinate lyase)
- SNRPD1 (small nuclear ribonucleoprotein D1 polypeptide)
- BUD23 (BUD23 rRNA methyltransferase and ribosome maturation factor)
- PNO1 (partner of NOB1 homolog)
- COA7 (cytochrome c oxidase assembly factor 7)
- NIT2 (nitrilase family member 2)
- RPL7L1 (ribosomal protein L7 like 1)
- ELOC (elongin C)
- MRPS17 (mitochondrial ribosomal protein S17)
- MALSU1 (mitochondrial assembly of ribosomal large subunit 1)
- MRPS11 (mitochondrial ribosomal protein S11)
- WDR12 (WD repeat domain 12)
- RPUSD3 (RNA pseudouridine synthase D3)
- C12orf43 (chromosome 12 open reading frame 43)
- MRPL3 (mitochondrial ribosomal protein L3)
- SLIRP (SRA stem-loop interacting RNA binding protein)
- MRPL22 (mitochondrial ribosomal protein L22)
- MTFMT (mitochondrial methionyl-tRNA formyltransferase)
- MRPS21 (mitochondrial ribosomal protein S21)
- SLC25A33 (solute carrier family 25 member 33)
- GATB (glutamyl-tRNA amidotransferase subunit B)
- MRPS23 (mitochondrial ribosomal protein S23)
- SNU13 (small nuclear ribonucleoprotein 13)
- DTYMK (deoxythymidylate kinase)
- SEH1L (SEH1 like nucleoporin)
- EIF2B3 (eukaryotic translation initiation factor 2B subunit gamma)
- MECR (mitochondrial trans-2-enoyl-CoA reductase)
- ZNHIT3 (zinc finger HIT-type containing 3)
- POP5 (POP5 ribonuclease P/MRP subunit)

Gene set: Severe neonatal lactic acidosis due to NFS1-ISD11 complex deficiency ORPHA:397593
